microRNA: cfa-miR-876
Species: Canis lupus familiaris
Database: miRDB v6.0
Method: targets predicted by MirTarget, scored from 50 to 100; a score above 80 is most likely real

Predicted targets, score 80 to 90 (48):
- GTF2I (general transcription factor IIi)
- MRPL43 (mitochondrial ribosomal protein L43)
- MEF2C (myocyte enhancer factor 2C)
- GALNT10 (polypeptide N-acetylgalactosaminyltransferase 10)
- MOB1A (MOB kinase activator 1A)
- ARHGAP31 (Rho GTPase activating protein 31)
- CTTNBP2NL (CTTNBP2 N-terminal like)
- AKAP13 (A-kinase anchoring protein 13)
- SH3BP4 (SH3 domain binding protein 4)
- SENP1 (SUMO specific peptidase 1)
- BICD2 (BICD cargo adaptor 2)
- MROH9 (maestro heat like repeat family member 9)
- UBE2Q2 (ubiquitin conjugating enzyme E2 Q2)
- KRT20 (keratin 20)
- LMAN1 (lectin, mannose binding 1)
- H2AC19 (H2A clustered histone 19)
- RPL15 (ribosomal protein L15)
- ATOSA (atos homolog A)
- SH3BGRL2 (SH3 domain binding glutamate rich protein like 2)
- FGF14 (fibroblast growth factor 14)
- KLHL28 (kelch like family member 28)
- PTPRB (protein tyrosine phosphatase receptor type B)
- PPFIA1 (PTPRF interacting protein alpha 1)
- APLF (aprataxin and PNKP like factor)
- CSNK1G3 (casein kinase 1 gamma 3)
- UHMK1 (U2AF homology motif kinase 1)
- NEO1 (neogenin 1)
- NAPB (NSF attachment protein beta)
- ICA1L (islet cell autoantigen 1 like)
- DGKH (diacylglycerol kinase eta)
- OSBPL6 (oxysterol binding protein like 6)
- PURA (purine rich element binding protein A)
- EIF2AK4 (eukaryotic translation initiation factor 2 alpha kinase 4)
- SREK1 (splicing regulatory glutamic acid and lysine rich protein 1)
- CUX2 (cut like homeobox 2)
- THUMPD1 (THUMP domain containing 1)
- MTF1 (metal regulatory transcription factor 1)
- CRISPLD1 (cysteine rich secretory protein LCCL domain containing 1)
- FNDC3A (fibronectin type III domain containing 3A)
- AXIN2 (axin 2)
- WDR6 (WD repeat domain 6)
- KERA (keratocan)
- CAPN7 (calpain 7)
- TAF3 (TATA-box binding protein associated factor 3)
- GRK5 (G protein-coupled receptor kinase 5)
- SLC25A32 (solute carrier family 25 member 32)
- PALM2AKAP2 (PALM2 and AKAP2 fusion)
- NSD3 (nuclear receptor binding SET domain protein 3)

Predicted targets, score 90 to 100 (23):
- HELQ (helicase, POLQ like)
- MAEA (macrophage erythroblast attacher, E3 ubiquitin ligase)
- HSD17B13 (hydroxysteroid 17-beta dehydrogenase 13)
- LPP (LIM domain containing preferred translocation partner in lipoma)
- CBFA2T3 (CBFA2/RUNX1 partner transcriptional co-repressor 3)
- HAUS6 (HAUS augmin like complex subunit 6)
- FAXC (failed axon connections homolog, metaxin like GST domain containing)
- POSTN (periostin)
- ANKRD28 (ankyrin repeat domain 28)
- CNTN3 (contactin 3)
- JARID2 (jumonji and AT-rich interaction domain containing 2)
- ATP11A (ATPase phospholipid transporting 11A)
- CLOCK (clock circadian regulator)
- NSD1 (nuclear receptor binding SET domain protein 1)
- LHX9 (LIM homeobox 9)
- GTF3C4 (general transcription factor IIIC subunit 4)
- PID1 (phosphotyrosine interaction domain containing 1)
- SEC62 (SEC62 homolog, preprotein translocation factor)
- CYP39A1 (cytochrome P450 family 39 subfamily A member 1)
- CHN2 (chimerin 2)
- RNF185 (ring finger protein 185)
- SEMA6A (semaphorin 6A)
- UNC5C (unc-5 netrin receptor C)

Transcript models since retired from RefSeq, score 80 or more (162):
XM_005618337, XM_005634601, XM_014112989, XM_014111555, XM_014110929, XM_005619169, XM_014112783, XM_534823, XM_845243, XM_005626459, XM_005626415, XM_014106734, XM_014120548, XM_005634593, XM_014108790, XM_014115380, XM_847252, XM_014111522, XM_005626458, XM_005617274, XM_005639819, XM_005626413, XM_014113949, XM_014120652, XM_014108786,
XM_014108794, XM_014111528, XM_005618958, XM_014109497, XM_014120603, XM_014107554, XM_014112404, XM_005619165, XM_014106768, XM_005626452, XM_003435186, XM_014119073, XM_005626457, XM_005619167, XM_014111017, XM_542656, XM_014106646, XM_014111521, XM_014106732, XM_005626456, XM_014111888, XM_856322, XM_005620568, XM_005641881, XM_014108404,
XM_014108905, XM_014111524, XM_005635798, XM_014118810, XM_014106856, XM_014106743, XM_005638423, XM_014106733, XM_005618336, XM_005634595, XM_005634571, XM_014116020, XM_005634538, XM_005626411, XM_005630704, XM_014111381, XM_005619549, XM_005632250, XM_549199, XM_014107829, XM_005639821, XM_014110568, XM_005641381, XM_545600, XM_005629432,
XM_014122108, XM_014107742, XM_014110043, XM_014110369, XM_540970, XM_005618335, XM_005630865, XM_005626455, XM_005634537, XM_005633933, XM_005619168, XM_005639820, XM_005618124, XM_005634594, XM_005623360, XM_005622536, XM_005636906, XM_005617273, XM_005622836, XM_014111618, XM_005633934, XM_014106366, XM_845715, XM_014106728, XM_005641883,
XM_014106319, XM_014118809, XM_005630112, XM_005629855, XM_005618333, XM_005630111, XM_014108403, XM_005641879, XM_850778, XM_014118169, XM_014106642, XM_014106729, XM_014112403, XM_005635797, XM_014106727, XM_014109539, XM_014113948, XM_005626454, XM_848148, XM_005641707, XM_014111018, XM_014111552, XM_014111556, XM_005626414, XM_005626417,
XM_536182, XM_014119075, XM_537186, XM_005622537, XM_857783, XM_005636908, XM_014111554, XM_005635722, XM_014106317, XM_003435650, XM_014111016, XM_005627423, XM_014112405, XM_014111553, XM_005629853, XM_014106318, XM_005638426, XM_014118812, XM_005642083, XM_014106321, XM_014111526, XM_014111523, XM_005641706, XM_014106726, XM_532872,
XM_005641708, XM_014111557, XM_005639818, XM_014106731, XM_005625193, XM_014108067, XM_014114769, XM_014120651, XM_005626412, XM_014111527, XM_014107830, XM_014111525
